Organism: Bos taurus
Source: Gene Ontology annotations
Aspect: molecular function
Evidence codes: IBA biological aspect of ancestor; IEA electronic annotation

Genes annotated directly (2):
- NOL9 (nucleolar protein 9): enables, IEA; IBA
- CLP1 (cleavage factor polyribonucleotide kinase subunit 1): enables, IEA; IBA

Further genes annotated to more specific terms (2):
- N4BP2 (NEDD4 binding protein 2)
- PNKP

GO term: polynucleotide 5'-hydroxyl-kinase activity
Catalysis of the reaction: NTP + 5'-dephosphopolynucleotide = NDP + 5'-phosphopolynucleotide. The polynucleotide may be DNA or RNA.
Identifier: GO:0051731
Synonyms: 5'-dephosphopolynucleotide kinase activity; 5'-hydroxyl polynucleotide kinase activity; polynucleotide 5'-hydroxy-kinase activity; polynucleotide 5'-hydroxyl kinase (phosphorylating) activity
Parent terms: is a phosphotransferase activity, alcohol group as acceptor; is a nucleobase-containing compound kinase activity
Child terms with annotated genes: ATP-dependent polynucleotide 5'-hydroxyl-kinase activity (4)
